Organism: Mus musculus
Source: miEAA, miRWalk GO mature

microRNAs (7):
mmu-miR-15a-5p mmu-miR-17-5p mmu-miR-19b-3p mmu-miR-26a-5p mmu-miR-301b-3p mmu-miR-34b-5p mmu-miR-362-5p

microRNA set: GO0004305 ethanolamine kinase activity
